# increased cellular sensitivity to DNA damaging agent induced cell death

Organism: Mus musculus
Source: Mouse Genome Informatics, Mammalian Phenotype annotations of single-gene genotypes

greater incidence of cell death following exposure to agents that cause DNA damage

Genes whose perturbation gives this phenotype (12):
- Fancm (Fanconi anemia, complementation group M): Fancm<em1Qsh>/Fancm<em1Qsh> PMID:29895858
- Aktip (AKT interacting protein): Aktip<tm1a(EUCOMM)Hmgu>/Aktip<tm1a(EUCOMM)Hmgu> PMID:29635765
- Trp53 (transformation related protein 53): Trp53<tm1.1Hwan>/Trp53<tm1.1Hwan> PMID:30042151
- Fancd2 (Fanconi anemia, complementation group D2): Fancd2<Gt(OST57859)Lex>/Fancd2<Gt(OST57859)Lex> PMID:31219578
- Abraxas1 (BRCA1 A complex subunit): Abraxas1<tm1.1Bwng>/Abraxas1<tm1.1Bwng> PMID:25066119
- Abraxas2 (BRISC complex subunit): Abraxas2<tm1.2Bwng>/Abraxas2<tm1.2Bwng> PMID:28860160
- Fanci (Fanconi anemia, complementation group I): Fanci<tm1.1Itl>/Fanci<tm1.1Itl> PMID:31219578
- Bard1 (BRCA1 associated RING domain 1): Bard1<tm1.1Rjbr>/Bard1<tm1.1Rjbr> PMID:30244837; Bard1<tm2.1Rjbr>/Bard1<tm2.1Rjbr> PMID:30244837
- Brip1 (BRCA1 interacting protein C-terminal helicase 1): Brip1<Gt(RRI409)Byg>/Brip1<Gt(RRI409)Byg> PMID:26637282
- Vcpip1 (valosin containing protein (p97)/p47 complex interacting protein 1): Vcpip1<em1Zlou>/Vcpip1<em1Zlou> PMID:32649882
- Ddias (DNA damage-induced apoptosis suppressor): Ddias<tm1Enik>/Ddias<tm1Enik> PMID:17515607
- Rfwd3 (ring finger and WD repeat domain 3): Rfwd3<tm1.1Dtch>/Rfwd3<tm1.1Dtch> PMID:28691929

Further genes annotated to more specific terms (14):
Fancc Mtf1 Sirt6 Atmin Fan1 Fen1 Ercc4 Tigar Chd2 Trp53bp1 Atr Prkdc Smc1a Pole4

Identifier: MP:0014040
Parent terms: is a increased sensitivity to induced cell death; is a increased cellular response to DNA damaging agent
Child terms with annotated genes: increased cellular sensitivity to alkylating agent induced cell death (15)
